Transcription factor: TAL1 (TAL bHLH transcription factor 1, erythroid differentiation factor)
Species: Homo sapiens
Database: ChEA3 tissue library, upper GI
Content: genes co-expressed with the factor in samples of this tissue

Co-expressed genes (300):
HBD, NFE2, SNCA, XK, BNIP3L, GPX1, TPTE2P3, GYPC, OR4K11P, CEACAMP3, OPN5, NAA11, SLC35G6, SLC38A5, RP11-249L12.1, RPL17P19, MIMS2, AP1B1P1, HAGH, GUK1, SHC1P2, GMPR, RP3-476K8.4, BPGM, HBM,
HBB, ZSCAN23, BLVRB, GALNT9, RPL23AP8, SLC4A1, NPM1P36, RP11-959F10.5, DEFB124, IL3, AHSP, SLC25A37, HBQ1, STXBP6, RP11-96L14.7, RGS10, OAZ1, FECH, CCNO, GYPB, BHLHE22, MPP1, CD46P1, CA1, SMIM1,
TPT1P8, WDR45, GATA1, ABC13-47656900H15.1, FAM217B, STXBP3, FRG2B, ANK1, TANK, GLRX5, HEMGN, RP1-223H12.5, UBTFL11, FIS1, MARCHF3, CHST2, BCORP1, TPTE2P2, NHSL1, RBM38, FAXDC2, CH17-258A22.4, ALDH1L1, PPP1R42, RBBP8,
GJD4, NTRK1, TSNARE1, SHISA2, STRADB, HMGN1P8, MAP2K3, SLC22A4, HBG1, GYPA, MYO1H, WDR26, RPSAP45, CTD-3006G17.2, ANKRD9, RPL7P47, KCNT1, SLC14A1, GHR, ALAS2, MARCHF8, NCOA4, HBBP1, ARG1, RP11-484L7.2,
PRDX2, HAUS3, RP11-119H12.1, RP11-166B2.1, CCRL2, GALNT18, TENT5C, FEZ2, ZEB1, POLR3A, CLDN15, RPL17P25, MED15P9, TRAF6, SLC25A39, UROD, GFRA3, RP11-352E6.2, ELOC, MFSD2B, EIF5, ENTPD8, SMIM19, ECSIT, SIAH2,
ISCA1, ABHD17A, MPND, TMCC2, BSG, PRORY, PDCD10, NATD1, CPOX, EEF1AKMT1, RP11-801G16.2, PIM1, MAN2A2, PIM2, GRWD1, VENTX, ARL4A, C10orf95, DNAAF11, ABCB10, ADCY10P1, RELB, HOXD10, RAB9B, BCL2L2-PABPN1,
RSPH1, RBX1, ZNF865, NLRC3, SPACA3, FAM50A, SLC1A1, PSMB3, GPX1P1, STAU1, RWDD4P2, OSBP2, GPR146, SHISA5, FRMD4B, NEUROD2, CABCOCO1, ANKS3, SELENBP1, RP11-386I23.1, CA2, PHOSPHO1, PNLIPRP1, WFS1, OR7E37P,
NCAM2, GSTO2, CRYZ, GON7, TICAM1, TRIM58, HBG2, MRPS27, ZNF740, GLB1L2, RCVRN, PAQR3, NAB2, GPC2, RNF11, AC004556.1, RPL12P11, RGCC, ZNF577, PCDHGA5, C6orf118, BCL2L1, CTD-3092A11.3, MXI1, RUNX2,
DNAJC4, KRT26, DMTN, TRPV2, RAB23, UCP2, UTP6, DCAF12, ELOF1, CAPS2, IGHVII-20-3, TSPAN5, CYP26A1, ST8SIA1, UBAC1, TBC1D8, POLR1D, NOX1, WARS2, TMEM200B, PROSER2, NDST2, PIN1, HMGN5, AC104389.1,
PMVK, RP4-665N4.4, LYRM4, CHRAC1, RNF10, G3BP2, SFT2D1, IL17D, FBXO7, RAB36, R3HDM4, DRC1, DYRK3, ZNF251, LYL1, HOOK3, MED21, AC144530.1, HBA1, TMEM132B, PAX5, STYK1, DNAJC6, PDZD11, RP11-1035H13.3,
MOGAT1, NEK2, HMOX2, ZNF774, NINJ2, PATZ1, CLEC4E, RSAD2, ADIPOQ, HFM1, TUBB8, TFIP11, KLHL32, CPEB4, MIPEP, TMEM191A, EPB42, CASTOR3P, SLC22A5, RP11-7G12.1, AL138479.3, HBA2, CR1L, SLC2A1, RIPOR3,
PNP, LMLN, SIGLEC12, FAM204A, AIG1, SWSAP1, ZNF665, RAB3IP, KDM7A, CDC34, ERMAP, ZNF627, ACAD11, TRAK2, NLN, IRS1, RP1-130L23.1, NUBP1, CCNDBP1, TIMM9, STARD8, ATP1A4, PDZD8, NPRL3, GRTP1
